Organism: Homo sapiens
Source: Enrichr library lncHUB lncRNA Co-Expression
Set type: genes whose expression correlates most with the named gene across public RNA-seq samples
Resource: https://amp.pharm.mssm.edu/lnchub/

Genes (100):
- RBM41 (RNA binding motif protein 41)
- PHC3 (polyhomeotic homolog 3)
- C11orf42 (chromosome 11 open reading frame 42)
- TAS2R4 (taste 2 receptor member 4)
- MAPKAPK5 (MAPK activated protein kinase 5)
- SPATA6L (spermatogenesis associated 6 like)
- CD46 (CD46 molecule)
- LCOR (ligand dependent nuclear receptor corepressor)
- ZNF800 (zinc finger protein 800)
- ROCK2 (Rho associated coiled-coil containing protein kinase 2)
- CCDC7 (coiled-coil domain containing 7)
- PRSS48 (serine protease 48)
- TAS2R3 (taste 2 receptor member 3)
- OR2D2 (olfactory receptor family 2 subfamily D member 2)
- SHPRH (SNF2 histone linker PHD RING helicase)
- SLC60A2 (solute carrier family 60 member 2)
- MED14 (mediator complex subunit 14)
- NEBL (nebulette)
- CALML4 (calmodulin like 4)
- LLGL2 (LLGL scribble cell polarity complex component 2)
- SPDYE1 (speedy/RINGO cell cycle regulator family member E1)
- PLS1 (plastin 1)
- INO80D (INO80 complex subunit D)
- SLC12A2 (solute carrier family 12 member 2)
- ATP8B1 (ATPase phospholipid transporting 8B1)
- ZNF460 (zinc finger protein 460)
- NCR3LG1 (natural killer cell cytotoxicity receptor 3 ligand 1)
- USF3 (upstream transcription factor family member 3)
- DIP2C-AS1 (DIP2C antisense RNA 1)
- LRBA (LPS responsive beige-like anchor protein)
- TYW5 (tRNA-yW synthesizing protein 5)
- ZNF808 (zinc finger protein 808)
- PARP4 (poly(ADP-ribose) polymerase family member 4)
- VMP1 (vacuole membrane protein 1)
- NHLRC2 (NHL repeat containing 2)
- ZNF518A (zinc finger protein 518A)
- MUC3A (mucin 3A, cell surface associated)
- PATJ (PATJ crumbs cell polarity complex component)
- ZNF782 (zinc finger protein 782)
- C5orf63 (chromosome 5 open reading frame 63)
- PBOV1 (prostate and breast cancer overexpressed 1)
- TAS2R30 (taste 2 receptor member 30)
- POC1B (POC1 centriolar protein B)
- ZNF816-ZNF321P (ZNF816-ZNF321P readthrough)
- RAB19 (RAB19, member RAS oncogene family)
- MYO5B (myosin VB)
- DGKH (diacylglycerol kinase eta)
- GDAP2 (ganglioside induced differentiation associated protein 2)
- TMPPE (transmembrane protein with metallophosphoesterase domain)
- TCF7L2 (transcription factor 7 like 2)
- ANKRD61 (ankyrin repeat domain 61)
- ZDHHC23 (zDHHC palmitoyltransferase 23)
- RC3H1 (ring finger and CCCH-type domains 1)
- FSIP2 (fibrous sheath interacting protein 2)
- UBN2 (ubinuclein 2)
- BIRC6 (baculoviral IAP repeat containing 6)
- GPR35 (G protein-coupled receptor 35)
- POF1B (POF1B actin binding protein)
- KDM7A (lysine demethylase 7A)
- POU5F2 (POU domain class 5, transcription factor 2)
- VPS13A (vacuolar protein sorting 13 homolog A)
- PTBP3 (polypyrimidine tract binding protein 3)
- AVL9 (AVL9 cell migration associated)
- ARL13A (ARF like GTPase 13A)
- MACC1 (MET transcriptional regulator MACC1)
- EXPH5 (exophilin 5)
- OCLM
- GCNT7 (glucosaminyl (N-acetyl) transferase family member 7)
- CD2AP (CD2 associated protein)
- PRELID2 (PRELI domain containing 2)
- PCBD2 (pterin-4 alpha-carbinolamine dehydratase 2)
- XK (X-linked Kx blood group antigen, Kell and VPS13A binding protein)
- USP37 (ubiquitin specific peptidase 37)
- GPR52 (G protein-coupled receptor 52)
- GCC2 (GRIP and coiled-coil domain containing 2)
- FRK (fyn related Src family tyrosine kinase)
- SLC35A3 (solute carrier family 35 member A3)
- HNF4G (hepatocyte nuclear factor 4 gamma)
- GFPT1 (glutamine--fructose-6-phosphate transaminase 1)
- TAS2R50 (taste 2 receptor member 50)
- KCNRG (potassium channel regulator)
- ACTR3C (actin related protein 3C)
- MAP3K21 (mitogen-activated protein kinase kinase kinase 21)
- SPATA12 (spermatogenesis associated 12)
- RBM47 (RNA binding motif protein 47)
- SPDYE5 (speedy/RINGO cell cycle regulator family member E5)
- TMEM63A (transmembrane protein 63A)
- LIN7C (lin-7 cell polarity scaffold C)
- FRYL (FRY like transcription coactivator)
- SPDYE16 (speedy/RINGO cell cycle regulator family member E16)
- XPO4 (exportin 4)
- METTL15 (methyltransferase 15, mitochondrial 12S rRNA N4-cytidine)
- SLC30A7 (solute carrier family 30 member 7)
- OR2D3 (olfactory receptor family 2 subfamily D member 3)
- TMC5 (transmembrane channel like 5)
- TAS2R13 (taste 2 receptor member 13)
- NFAT5 (nuclear factor of activated T cells 5)
- USP45 (ubiquitin specific peptidase 45)
- PUS7L (pseudouridine synthase 7 like)
- ZNF852 (zinc finger protein 852)

Set: LINC01814
